# GID complex

Organism: Rattus norvegicus
Source: Gene Ontology annotations
Aspect: cellular component
Evidence codes: IBA biological aspect of ancestor

A protein complex with ubiquitin ligase activity that, in Saccharomyces cerevisiae, is involved in proteasomal degradation of fructose-1,6-bisphosphatase (FBPase) and phosphoenolpyruvate carboxykinase during the transition from gluconeogenic to glycolytic growth conditions. It appears to play a broader role in cellular homeostasis and development in other species.

Genes annotated directly: part of, IBA (5):
Armc8, Maea, Ranbp10, Ranbp9, Wdr26

Identifier: GO:0034657
Synonyms: C-terminal to LisH complex; CTLH complex
Parent terms: is a ubiquitin ligase complex
